Organism: Xenopus tropicalis
Source: Alliance of Genome Resources disease annotations
Evidence codes: IEA electronic annotation

Associated genes (4):
- ptpn11 (protein tyrosine phosphatase, non-receptor type 11): implicated via orthology, IEA based on PTPN11 (Hsa)
- mhc2-dab (major histocompatibility complex, class II, DA beta): implicated via orthology, IEA based on HLA-DQB1 (Hsa), HLA-DRB1 (Hsa); IEA based on HLA-DQB1 (Hsa)
- atp4b (ATPase H+/K+ transporting subunit beta): implicated via orthology, IEA based on ATP4B (Hsa)
- LOC116408818 (parathyroid hormone 4-like): marker via orthology, IEA based on PTH (Hsa)

Disease: atrophic gastritis
GASTRITIS with atrophy of the GASTRIC MUCOSA, the GASTRIC PARIETAL CELLS, and the mucosal glands leading to ACHLORHYDRIA. Atrophic gastritis usually progresses from chronic gastritis.
Identifier: DOID:8929
Synonyms: gastric atrophy
Parent terms: is a gastritis
